Organism: Homo sapiens
Source: Rat Genome Database disease ontology annotations
Evidence codes: IAGP association of genotype and phenotype

Genes annotated directly (1):
- YWHAZ (tyrosine 3-monooxygenase/tryptophan 5-monooxygenase activation protein zeta): IAGP from ClinVar; IAGP from OMIM; IAGP from ClinVar PMID:25741868

Disease: Popov-Chang syndrome
An autosomal dominant intellectual developmental disorder characterized by global developmental delay and impaired intellectual development with poor or absent speech that has material basis in heterozygous mutation in the YWHAZ gene on chromosome 8q22.
Identifier: DOID:0070709
Synonyms: NEDISDF; neurodevelopmental disorder with impaired speech and dysmorphic features; POPCHAS
Parent terms: is a autosomal dominant intellectual developmental disorder; is a speech disorder
